# telomere-telomerase complex

Organism: Homo sapiens
Source: Enrichr library Jensen COMPARTMENTS
Set type: proteins located in a subcellular compartment
Resource: http://compartments.jensenlab.org/

Genes (14):
- RB1 (RB transcriptional corepressor 1)
- TERF1 (telomeric repeat binding factor 1)
- RET (ret proto-oncogene)
- DICER1 (dicer 1, ribonuclease III)
- HGF (hepatocyte growth factor)
- TERT (telomerase reverse transcriptase)
- POT1 (protection of telomeres 1)
- ATM (ATM serine/threonine kinase)
- HRAS (HRas proto-oncogene, GTPase)
- MX1 (MX dynamin like GTPase 1)
- TSHR (thyroid stimulating hormone receptor)
- NKX2-1 (NK2 homeobox 1)
- TERC (telomerase RNA component)
- CDKN2A (cyclin dependent kinase inhibitor 2A)
